Relations of Homo sapiens IDE in MSigDB transcription factor motif sets, through Pathway Commons

IDE has its expression controlled by LMO2; TCF3.